Disease: autosomal recessive intellectual developmental disorder 50
Species: Xenopus laevis
Database: Alliance of Genome Resources disease annotations
Description: An autosomal recessive intellectual developmental disorder that has material basis in homozygous mutation in the EDC3 gene on chromosome 15q24.
Identifier: DOID:0081213
Synonyms: EDC3-RELATED CONDITION; INTELLECTUAL DISABILITY, AUTOSOMAL RECESSIVE 50; Mental Retardation, Autosomal Recessive 50; MRT50
Parent terms: is a autosomal recessive intellectual developmental disorder
Evidence codes: IEA electronic annotation

Associated genes (2):
- edc3.L (enhancer of mRNA decapping 3 L homeolog): implicated via orthology, IEA based on EDC3 (Hsa)
- edc3.S (enhancer of mRNA decapping 3 S homeolog): implicated via orthology, IEA based on EDC3 (Hsa)
